Organism: Homo sapiens
Source: Enrichr library BioPlanet 2019
Set type: genes taking part in a curated pathway
Resource: https://tripod.nih.gov/bioplanet/

Genes (37):
- BAD (BCL2 associated agonist of cell death)
- FOXO4 (forkhead box O4)
- PIK3CB (phosphatidylinositol-4,5-bisphosphate 3-kinase catalytic subunit beta)
- PIK3CA (phosphatidylinositol-4,5-bisphosphate 3-kinase catalytic subunit alpha)
- GSK3B (glycogen synthase kinase 3 beta)
- TSC2 (TSC complex subunit 2)
- MLST8 (MTOR associated protein MLST8)
- CREB1 (cAMP responsive element binding protein 1)
- MTOR (mechanistic target of rapamycin kinase)
- AKT3 (AKT serine/threonine kinase 3)
- RHOA (ras homolog family member A)
- CDKN1B (cyclin dependent kinase inhibitor 1B)
- GSK3A (glycogen synthase kinase 3 alpha)
- AKT1S1 (AKT1 substrate 1)
- FOXO1 (forkhead box O1)
- IRS1 (insulin receptor substrate 1)
- AKT2 (AKT serine/threonine kinase 2)
- MAPKAP1 (MAPK associated protein 1)
- PIK3R2 (phosphoinositide-3-kinase regulatory subunit 2)
- CASP9 (caspase 9)
- TRIB3 (tribbles pseudokinase 3)
- THEM4 (thioesterase superfamily member 4)
- PDPK1 (3-phosphoinositide dependent protein kinase 1)
- AKT1 (AKT serine/threonine kinase 1)
- CDKN1A (cyclin dependent kinase inhibitor 1A)
- PIK3R1 (phosphoinositide-3-kinase regulatory subunit 1)
- FOXO3 (forkhead box O3)
- NTRK1 (neurotrophic receptor tyrosine kinase 1)
- RPS6KB2 (ribosomal protein S6 kinase B2)
- MDM2 (MDM2 proto-oncogene)
- RICTOR (RPTOR independent companion of MTOR complex 2)
- NGF (nerve growth factor)
- PHLPP1 (PH domain and leucine rich repeat protein phosphatase 1)
- IRS2 (insulin receptor substrate 2)
- CHUK (component of inhibitor of nuclear factor kappa B kinase complex)
- NR4A1 (nuclear receptor subfamily 4 group A member 1)
- PTEN (phosphatase and tensin homolog)

Gene list: PI3K/AKT activation
